# otub1

Organism: Homo sapiens
Source: Harmonizome dataset GeneRIF Biological Term Annotations
Set type: biological term
Association: gene-biological term associations from literature-supported statements describing functions of genes
Measurement: association by literature curation

OTU deubiquitinase, ubiquitin aldehyde binding 1. The product of this gene is a member of the OTU (ovarian tumor) superfamily of predicted cysteine proteases. The encoded protein is a highly specific ubiquitin iso-peptidase, and cleaves ubiquitin from branched poly-ubiquitin chains but not from ubiquitinated substrates. It interacts with another ubiquitin protease and an E3 ubiquitin ligase that inhibits cytokine gene transcription in the immune system. It is proposed to function in specific ubiquitin-dependent pathways, possibly by providing an editing function for polyubiquitin chain growth. Alternative splicing results in multiple transcript variants. [provided by RefSeq, Jul 2008] (NCBI Entrez Gene Database, 55611)

Genes (13):
OTUB2, TP53, NMRAL1, BIRC2, UBE2D3, RIGI, ESR1, TGFB1, TRAF6, OTUB1, UBE2V2, TRAF3, UBE2N
